Organism: Homo sapiens
Source: Rat Genome Database disease ontology annotations
Evidence codes: ISO sequence orthology

Genes annotated directly (20):
- PTGIS (prostaglandin I2 synthase): treatment, ISO PMID:12062720
- EGLN3 (egl-9 family hypoxia inducible factor 3): ISO PMID:16761101
- NOG (noggin): ISO PMID:25740156
- GOT1 (glutamic-oxaloacetic transaminase 1): ISO PMID:19823174
- PTPRD (protein tyrosine phosphatase receptor type D): ISO PMID:35848503
- CYP1A1 (cytochrome P450 family 1 subfamily A member 1): ISO PMID:33836606
- NOS3 (nitric oxide synthase 3): ISO PMID:9950873
- MFN2 (mitofusin 2): ISO PMID:26485208
- HSP90AA1 (heat shock protein 90 alpha family class A member 1): treatment, ISO PMID:38909785
- IL6 (interleukin 6): ameliorates, ISO PMID:38602915
- GOT2 (glutamic-oxaloacetic transaminase 2): ISO PMID:19823174
- SOX17 (SRY-box transcription factor 17): ISO PMID:36919784 | exacerbates, ISO PMID:36205124; ISO PMID:36913491; ISO PMID:37066790
- EGFR (epidermal growth factor receptor): treatment, ISO PMID:31264901
- AHR (aryl hydrocarbon receptor): treatment, ISO PMID:33836606
- PCNA (proliferating cell nuclear antigen): ISO PMID:26485208
- EGLN1 (egl-9 family hypoxia inducible factor 1): ISO PMID:16761101
- HPGD (15-hydroxyprostaglandin dehydrogenase): ISO PMID:24657469
- G6PD (glucose-6-phosphate dehydrogenase): treatment, ISO PMID:25063801
- SLC39A12 (solute carrier family 39 member 12): ISO PMID:26258299 | severity, ISO PMID:26258299
- STAT3 (signal transducer and activator of transcription 3): ISO PMID:38602915

Disease: Pulmonary Hypertension, Hypoxia-Induced
Increased vascular resistance in the pulmonary circulation, secondary to hypoxia.
Identifier: DOID:9006166
Parent terms: is a pulmonary hypertension
